microRNA: hsa-miR-4661-5p
Species: Homo sapiens
Database: ENCORI (starBase), predicted sites supported by Argonaute CLIP-seq

Targets (182):
HDGFL3, VTI1B, GNPNAT1, GABRB2, ZBTB10, ZNF609, CAMK2D, SREK1IP1, ERO1A, SLC39A14, PURA, XIAP, TAF1, SLC35F5, SPOCK3, RAD21, ILF3, KPNA1, PDP1, ZDHHC21, RMP64, DMXL2, AK4, WAC, RASGEF1A,
DHX40, SLC2A13, ACER3, UNC13B, PI15, STK38L, PPP3R1, MAP2K4, BUB3, PER3, MED21, HNRNPR, C1orf21, STC1, ELMOD2, TSPAN6, PARD6B, DCTN4, ASPH, SLC6A1, FOCAD, MMGT1, ARHGEF26, PROX1, TET2,
TFAM, MTMR9, SPIN1, SMAD5, KNOP1, PRDX3, PYGO1, DENND5B, MRPS6, CCNT2, MBNL2, DCUN1D1, LDB3, NCR3LG1, ATP2B1, GPT2, ONECUT2, HERPUD2, MARCHF6, MORF4L1, NFE2L2, NDC1, SMG7, DEPDC1, BMPR2,
MCFD2, TRAF6, ITGB1, SF3B1, CTDSPL2, VPS37A, ZMYND8, TSC22D2, EPM2AIP1, HSPA9, FAM53C, HOXD8, CLDN12, PRELID3B, GNS, EHD1, PEG3, SMARCD1, ESRP1, ATXN7, DENND6A, DIRAS2, LCOR, BATF3, AC087721.2,
HCN1, BCLAF1, NXPE3, DDX3X, SLC36A4, HSP90AA1, UHRF2, DNM1L, PSMB2, SCARB2, LHFPL2, STAU2, DAPK1, ACTR3, C11orf58, DZIP3, ST3GAL6, NEK7, PHKB, FSTL1, CFAP97, DDI2, BHMT2, GOPC, LRRC59,
ZNF664, ZNF236, PSMD10, TMEM47, KMT5A, SOCS4, HOXD1, UBXN7, FRS2, ZNRF3, VKORC1L1, SPTLC2, AUH, MPC2, SP1, LIN7A, SEC14L1, RCE1, JAG1, USP9X, MAF, UBQLN2, FASTKD5, SLC35G1, COX15,
TCF12, BBX, GABRG2, GMFB, PRKAA1, ZNF12, PTPN11, WEE1, YWHAG, FZD3, SEL1L, CA2, RAB11FIP4, SLC19A2, CAT, PTPRG, USP37, PCMTD1, YTHDC2, DUSP16, DEPDC1B, SETD5, NUSAP1, RAPGEF5, LUC7L3,
YOD1, NKTR, BCL2L13, ZNF805, NFIB, SNRPB2, SYNGR2
